Organism: Homo sapiens
Source: DGIdb

Targets (4):
- HTR1A (5-hydroxytryptamine receptor 1A): agonist; GuideToPharmacology, TTD
- HTR2C (5-hydroxytryptamine receptor 2C): agonist; GuideToPharmacology
- HTR2B (5-hydroxytryptamine receptor 2B): agonist; GuideToPharmacology
- HTR2A (5-hydroxytryptamine receptor 2A): agonist; GuideToPharmacology

Compound: S 16924
